# polycystin complex

Organism: Drosophila melanogaster
Source: Gene Ontology annotations
Aspect: cellular component
Evidence codes: ISS sequence or structural similarity

A stable heterodimeric complex composed of polycystin-1 and polycystin-2.

Genes annotated directly (1):
- Pkd2 (Polycystic kidney disease 2): part of, ISS PMID:35411063

Identifier: GO:0002133
Parent terms: is a protein-containing complex
